17-beta Hydroxysteroid Dehydrogenase III Deficiency
Rattus norvegicus, SMPDB, Enrichment Map gene sets

Identifier: SMP0000356
Note: members projected from human orthologs

Genes (10):
Akr1d1, Cyp17a1, Cyp19a1, Hsd17b1, Hsd17b3, Srd5a1, Sts, Sult2b1, Ugt2b17, Ugt2b34l1
